Organism: Mus musculus
Source: miEAA, miRWalk GO mature

microRNAs (25):
mmu-miR-758-3p, mmu-let-7b-5p, mmu-miR-15a-5p, mmu-miR-7b-5p, mmu-miR-362-5p, mmu-miR-324-3p, mmu-miR-17-5p, mmu-miR-24-3p, mmu-miR-455-3p, mmu-miR-26a-5p, mmu-miR-9-5p, mmu-miR-140-5p, mmu-miR-23b-3p, mmu-miR-30e-5p, mmu-miR-136-5p, mmu-miR-18a-5p, mmu-miR-27b-3p, mmu-miR-340-5p, mmu-miR-297a-5p, mmu-miR-149-5p, mmu-miR-34b-5p, mmu-miR-19b-3p, mmu-miR-541-5p, mmu-miR-126a-3p, mmu-miR-301b-3p

microRNA set: GO0019902 phosphatase binding
